# rno-miR-3549

Organism: Rattus norvegicus
Source: miRDB v6.0
Method: targets predicted by MirTarget, scored from 50 to 100; a score above 80 is most likely real

Predicted targets, score 80 to 90 (22):
Tenm2, Cox11, Cggbp1, Ddhd1, Kcnk2, Hars1, Fam168a, Myh9, Ppp2r5b, Il6r, Mypn, Cspg4, Adgrg1, Mpzl1, Usp34, Bcl2l2, Ppp4r2, Insyn2a, Ctsf, Clns1a, Trim39, Gzmn

Predicted targets, score 90 to 100 (6):
Agpat5 Aplnr Gzmf Kif3c Smg7 Ywhae

Transcript models since retired from RefSeq, score 80 or more (1):
- NM_001105894
